Organism: Homo sapiens
Source: Orphanet rare diseases and associated genes

Associated genes (1):
- CHD4 (chromodomain helicase DNA binding protein 4): disease-causing germline mutation(s), PMID:37324594 PMID:31388190

Disease: CHD4-related neurodevelopmental disorder
A rare multiple congenital anomalies/dysmorphic syndrome characterized by developmental delay, speech delay and variable degree of intellectual disability (mostly mid-to-moderate but some patients may also have normal intelligence) due to CHD4 gene mutations. Even though clinical manifestations are significantly variable among patients, most patients manifest dysmorphic facial features (could sometimes include macrocephaly), congenital heart defects, hypotonia and opthalmologic abnormalities. Other clinical features may include brain structure anomalies, skeletal anomalies, hearing impairment and hypogonadism (only in males).
Identifier: ORPHA:653712
Parent terms: is a Multiple congenital anomalies/dysmorphic syndrome-intellectual disability; is a Genetic multiple congenital anomalies/dysmorphic syndrome-intellectual disability
